# itgam

Organism: Homo sapiens
Source: Harmonizome dataset GeneRIF Biological Term Annotations
Set type: biological term
Association: gene-biological term associations from literature-supported statements describing functions of genes
Measurement: association by literature curation

integrin, alpha M (complement component 3 receptor 3 subunit). This gene encodes the integrin alpha M chain. Integrins are heterodimeric integral membrane proteins composed of an alpha chain and a beta chain. This I-domain containing alpha integrin combines with the beta 2 chain (ITGB2) to form a leukocyte-specific integrin referred to as macrophage receptor 1 ('Mac-1'), or inactivated-C3b (iC3b) receptor 3 ('CR3'). The alpha M beta 2 integrin is important in the adherence of neutrophils and monocytes to stimulated endothelium, and also in the phagocytosis of complement coated particles. Multiple transcript variants encoding different isoforms have been found for this gene. [provided by RefSeq, Mar 2009] (NCBI Entrez Gene Database, 3684)

Genes (10):
CD58 FCGR3A FLT3 IL1R2 ITGA4 ITGAM ITGAX PDCD1 PHRF1 PXK
